Organism: Rattus norvegicus
Source: Gene Ontology annotations
Aspect: biological process
Evidence codes: EXP inferred from experiment; IBA biological aspect of ancestor; IDA direct assay; IEA electronic annotation; IEP expression pattern; IMP mutant phenotype; ISO sequence orthology; ISS sequence or structural similarity

Genes annotated directly (29):
- Rab3a (RAB3A, member RAS oncogene family): involved in, IDA PMID:28057568
- Prepl (prolyl endopeptidase-like): involved in, ISS; IEA; ISO
- Dtnbp1 (dystrobrevin binding protein 1): involved in, IBA; ISO
- Rab5a (RAB5A, member RAS oncogene family): involved in, ISS (occurs in hippocampal neuron); ISO
- Sv2b: involved in, IBA; ISO
- P2ry4 (pyrimidinergic receptor P2Y4): involved in, EXP (occurs in glutamatergic synapse; occurs in hippocampal formation) PMID:16000618; IDA (occurs in glutamatergic synapse; occurs in hippocampal formation) PMID:16000618; IEP (occurs in glutamatergic synapse; occurs in hippocampal formation) PMID:16000618
- Snap29 (synaptosome associated protein 29): involved in, IDA (occurs in superior cervical ganglion) PMID:11707603; IEP (occurs in superior cervical ganglion) PMID:11707603
- Calm2 (calmodulin 2): involved in, IMP PMID:23792689; IEA
- Syt1 (synaptotagmin 1): involved in, IDA PMID:28057568; IBA
- AABR07013776.1: involved in, IEA
- P2rx1 (purinergic receptor P2X 1): involved in, EXP (occurs in glutamatergic synapse; occurs in hippocampal formation) PMID:16000618; IDA (occurs in glutamatergic synapse; occurs in hippocampal formation) PMID:16000618; IEP (occurs in glutamatergic synapse; occurs in hippocampal formation) PMID:16000618
- Ppfia2 (PPFI scaffold protein A2): involved in, IDA (occurs in glutamatergic synapse; occurs in hippocampal formation) PMID:23751498; IMP (occurs in glutamatergic synapse; occurs in hippocampal formation) PMID:23751498
- Pfn2 (profilin 2): acts upstream of or within, ISO
- Calm3 (calmodulin 3): involved in, IMP PMID:23792689; IEA
- Sv2c: involved in, IBA; ISO
- Calm1 (calmodulin 1): involved in, IMP PMID:23792689; IEA
- Ncs1 (neuronal calcium sensor 1): involved in, IDA (occurs in glutamatergic synapse; occurs in hippocampal formation) PMID:12947410; IMP (occurs in glutamatergic synapse; occurs in hippocampal formation) PMID:12947410
- Rims3: acts upstream of or within, IMP PMID:20452978 | involved in, IBA
- Npy (neuropeptide Y): involved in, EXP (occurs in cerebral cortex) PMID:16026936; IDA (occurs in cerebral cortex) PMID:16026936
- Npy1r (neuropeptide Y receptor Y1): involved in, EXP (occurs in cerebral cortex) PMID:16026936; IDA (occurs in cerebral cortex) PMID:16026936
- Rims4: acts upstream of or within, IMP PMID:20452978
- Tprg1l (tumor protein p63 regulated 1-like): involved in, IDA (occurs in calyx of Held) PMID:26212709; IDA (occurs in glutamatergic synapse; occurs in brainstem) PMID:26212709; IMP (occurs in calyx of Held) PMID:26212709; IMP (occurs in glutamatergic synapse; occurs in brainstem) PMID:26212709
- P2ry1 (purinergic receptor P2Y1): involved in, EXP (occurs in glutamatergic synapse; occurs in hippocampal formation) PMID:16000618; IDA (occurs in glutamatergic synapse; occurs in hippocampal formation) PMID:16000618; IEP (occurs in glutamatergic synapse; occurs in hippocampal formation) PMID:16000618
- P2ry2 (purinergic receptor P2Y2): involved in, EXP (occurs in glutamatergic synapse; occurs in hippocampal formation) PMID:16000618; IDA (occurs in glutamatergic synapse; occurs in hippocampal formation) PMID:16000618; IEP (occurs in glutamatergic synapse; occurs in hippocampal formation) PMID:16000618
- Htr1b (5-hydroxytryptamine receptor 1B): involved in, EXP (occurs in calyx of Held) PMID:17067296; IDA (occurs in calyx of Held) PMID:17067296
- Htr1d (5-hydroxytryptamine receptor 1D): involved in, EXP (occurs in glutamatergic synapse; occurs in cerebellum) PMID:8522955; IDA (occurs in glutamatergic synapse; occurs in cerebellum) PMID:8522955
- Rab5al1 (Rab5a, member RAS oncogene family-like 1): involved in, ISS (occurs in hippocampal neuron); ISO
- P2rx2 (purinergic receptor P2X 2): involved in, EXP (occurs in glutamatergic synapse; occurs in hippocampal formation) PMID:16000618; IDA (occurs in glutamatergic synapse; occurs in hippocampal formation) PMID:16000618; IEP (occurs in glutamatergic synapse; occurs in hippocampal formation) PMID:16000618
- Cacna1e (calcium voltage-gated channel subunit alpha1 E): involved in, EXP (occurs in GABA-ergic synapse; occurs in dorsal plus ventral thalamus) PMID:19193890; IDA (occurs in GABA-ergic synapse; occurs in dorsal plus ventral thalamus) PMID:19193890

Genes annotated directly: involved in, IEA; ISO (9):
- Cacnb4 (calcium voltage-gated channel auxiliary subunit beta 4)
- Dvl1 (dishevelled segment polarity protein 1)
- Gpr151 (G protein-coupled receptor 151)
- Lrrk2 (leucine-rich repeat kinase 2)
- Prkcg (protein kinase C, gamma)
- Slc4a8 (solute carrier family 4 member 8)
- Stxbp5l (syntaxin binding protein 5L)
- Vps18 (VPS18 core subunit of CORVET and HOPS complexes)
- Wnt7a (Wnt family member 7A)

Genes annotated directly: involved in, ISO (12):
- Git2 (GIT ArfGAP 2)
- Cspg5 (chondroitin sulfate proteoglycan 5)
- Cask (calcium/calmodulin dependent serine protein kinase)
- Snapin (SNAP-associated protein)
- Kcnh1 (potassium voltage-gated channel subfamily H member 1)
- Prkcb (protein kinase C, beta)
- Git1 (GIT ArfGAP 1)
- Syn1 (synapsin I)
- Prkca (protein kinase C, alpha)
- Stxbp5 (syntaxin binding protein 5)
- Fbxo45 (F-box protein 45)
- Fbxl20 (F-box and leucine-rich repeat protein 20)

Genes annotated directly: involved in, IBA (6):
Rims1, Syt5, Syt13, Syt2, Syt8, Rims2

Further genes annotated to more specific terms (18):
Atp2a2, Braf, Cacna1b, Cadps, Cdk5, Dnm1l, ENSRNOG00000063623, ENSRNOG00000066432, Fmr1, Nlgn1, P2rx7, Ppp3ca, Rab11b, Rab3gap1, Rap1a, Rap1b, Syt4, Unc13b

GO term: regulation of synaptic vesicle exocytosis
Any process that modulates the frequency, rate or extent of synaptic vesicle exocytosis.
Identifier: GO:2000300
Parent terms: is a regulation of neurotransmitter secretion; is a regulation of regulated secretory pathway
Regulates: regulates synaptic vesicle exocytosis
Child terms with annotated genes: regulation of calcium ion-dependent exocytosis of neurotransmitter (11); negative regulation of synaptic vesicle exocytosis (8); positive regulation of synaptic vesicle exocytosis (6)
